# EWSR1-FLI1

Organism: Homo sapiens
Source: Harmonizome dataset JASPAR Predicted Human Transcription Factor Targets 2025
Set type: transcription factor
Association: target gene-transcription factor associations predicted using known transcription factor binding site motifs
Measurement: association by computational motif search

Genes (2500):
RNFT2, SPRING1, NECAB2, KCNK15, SIGLEC15, BTN2A2, CRLF2, RSPO3, SLCO2B1, SCNN1G, ALDOB, NME8, GRIK5, ZNF253, LUZP4, TRAPPC9, LDB2, FOXK1, TG, EEF1AKMT4-ECE2, DENR, ENPP6, PABIR2, ZNF395, PPIAL4C,
ANO7, XAGE1A, FAM111A, ZNF705B, SDR42E2, VAV1, ZMIZ2, CDH24, PGA4, PGA5, CNTNAP1, NPY4R2, ULK1, BAIAP2L1, FOXI1, IL36RN, OR10H5, LRRC4B, SLC1A4, LHFPL3, HTR3D, MSRB2, GNG8, CAMK2N1, PRDM11,
KALRN, CD163L1, PABIR3, TARM1, CMBL, CTCFL, PGA3, CRKL, VGF, NOVA1, MARCHF4, RPL41, PPAN-P2RY11, NIPAL4, TMEM164, MARVELD3, TIMM17A, PPIAL4E, IL38, PPIAL4A, SLC8A2, CIROZ, POU2F1, ZSCAN9, ZBTB7B,
H4C15, PAPPA, UBE2L5, SHISA7, SPAG4, SSTR3, PLPP2, NUDT19, HIP1R, CHRDL2, HAPLN4, CMTM7, ARHGEF1, NKX2-2, DEFB4B, SPPL2A, TSPYL2, CADM4, LINC02762, ZNF574, APCDD1, YPEL4, PDE8B, CNOT6, ELF4,
PROCA1, PBX2, AVPR1B, BCL11A, PEMT, STAU1, UCMA, IQUB, KIRREL1, ASTN1, ARRDC2, ATCAY, TEX9, AMOT, FBXO11, CD44, HOXD3, IGLON5, IFI27L2, SHOX, BLM, UPK1B, GALNT15, BMP1, OTOP1,
MAP1S, PRSS22, PIANP, GABBR1, XKR6, MRGPRE, PPP1R18, R3HDM4, FAM234A, SERTAD4, SLC38A5, AMMECR1L, DIAPH1, TMEM221, PGAP1, NANOS2, SNX21, CHSY3, EFCAB6, LIF, LMBR1, NEFM, SCGB1A1, GAP43, KCNIP3,
TSPY10, GDF6, GATA1, GOLGA6L1, PCDH7, PAH, NXT2, PARP9, RIC8B, TNNC2, ADAMTS3, SLC6A8, UBR5, CIB3, CCNI, SLC35G5, FOXF2, TAS2R1, POLR2H, SLC6A1, ZYG11B, USP34, PIK3R3, PPP2R5E, HOXC9,
FRMD1, GPR162, BAZ2A, PLXNB2, TMEM220, BSG, CDHR3, KCNQ2, ANKRD17, FA2H, RTL4, GPR63, IGSF21, NR1D2, RSPRY1, PSME3IP1, RNF175, MEIS3, XKR3, GOLGA6L24, LY6G6C, SHOX2, RINL, PDE9A, NR6A1,
HMGCL, SH3PXD2B, CNOT4, CARD11, CCM2L, OSTN, PTMS, PAWR, GRID1, GOLGA6L6, CHRD, GPR101, HEBP1, PRKCA, TNFRSF10B, CACNB4, LRIG1, BAALC, PPP3R2, XPNPEP2, HCRTR1, ANP32A, PCDH10, RAB28, LINS1,
PRKD2, SETD7, LIN7A, BEND5, FBXL18, CHRM1, KRT7, ASPHD2, EBF1, LRIT1, PDE2A, NECTIN4, KSR2, PHF21A, TMA16, SLC27A1, TFAP4, MYPOP, SCN4B, CCDC110, PTPRH, TUT4, FOXE3, REM2, ACVR1,
UPP2, TESK2, ATXN7L1, TMT1B, HRH2, SERPINB8, ZC3H4, ITPKB, KCNAB3, PRAME, JAZF1, TMPRSS4, PPP2R5C, GSDMD, RSF1, PLAC1, STPG4, UBAP2, TPM4, CEP128, LRBA, SERTAD2, IRAK3, DNAJC5, PHGR1,
FOXG1, BBS2, FLRT1, AAMP, TM4SF18, SERPINF2, ANKRD66, SNX16, DCHS2, ZNF419, MCEMP1, ASCL1, RGL2, FBXO41, PTGFRN, CFAP43, FAM236C, SLC25A35, MLLT3, NFXL1, TFPI, HSPB2, RAB3GAP2, TICAM1, PHF7,
AK1, UNC5C, JPH4, NEGR1, OPCML, HLA-F, WSB2, FBXO25, TUB, ANGPTL8, ZFHX3, CD177, ZNF319, SURF1, WNT10B, RBCK1, TRIB3, KLHL1, RBPMS, PATL1, NTRK3, MED13L, FAM120C, SRGAP2B, TYR,
KCNV1, MX1, SLC22A17, HOXC13, DMRTC2, SLITRK3, RNF144B, SULT1C4, B4GALT5, TRERF1, POU3F3, CALB1, OXER1, APPBP2, ADAMTS2, PPARG, SLC45A4, PIKFYVE, PHOX2A, HOXD4, CSE1L, MXRA5, PFKL, MEF2D, ETF1,
FOXP3, TMC8, USP38, ACAP2, PSTPIP1, AGRN, SLC13A2, PNKD, ACSL4, MALSU1, BCL6, SHISA5, LTBP3, RAB5C, AIF1L, CYP24A1, CT45A8, NHSL1, RASIP1, CRHR1, FGF23, ATP2B4, CDH6, LAG3, SNX33,
ZNF641, MAGEC1, HOXA5, ENO2, SEMA3F, NUP155, CAMK1D, ADGRL3, SCUBE3, MRPL23, TH, GAL3ST3, NIPAL1, GOLGA6L26, GABRA3, SLC37A1, SMOX, KLK12, AURKAIP1, MEIS2, FAM221B, SLC36A2, FOXD4L1, GPSM1, ICOSLG,
COL24A1, ISY1-RAB43, PDCL, EPS8L2, OR2W1, LDLRAD3, IRX5, RPL39L, NETO1, AZIN2, TSHZ3, AIFM2, FOXO4, TIGD3, ATP9B, NOVA2, CDC50A, VPS53, FAM131B, PTRH1, ZMIZ1, PATE4, HTR1F, QPCT, NRAS,
MAB21L2, ZNF385A, ITSN1, IDNK, CSF2RA, OAF, GRIN2B, TRIM24, C1QTNF4, RNF139, PJA1, HLA-A, PKN1, SMAD2, CD37, ZDHHC19, MDGA2, NPTN, ZCCHC3, GJC2, DCAF12, SLIT3, KHDC3L, CDK1, RAB6A,
MYL6, HPCA, PIGF, NCOA1, RGS12, VSTM2L, ZFP36L2, MOGAT2, USP39, BRAF, POLK, LINC02893, LMAN1, ANKRD45, LYPD4, H2BC4, ERG, YJEFN3, MYCBP2, NXF2B, RCSD1, CCDC116, PDE4D, MMP28, LMNA,
MEX3A, PTPN14, STOM, ARHGEF5, SLC7A6, SV2A, HS2ST1, MUSK, CCL14, ALAS2, H3C7, SPATA31A3, COX17, SLC38A1, CALHM1, OR2T10, TARDBP, KLHL35, TBX3, H2AC19, HECA, MOGAT3, XKR7, NECTIN2, STK39,
QTGAL, ZNF575, KIZ, ZNF827, DCTD, SPAM1, FOXF1, NKD2, FLII, B3GLCT, PPP1R12A, HDAC2, FOXH1, PPP1R16A, WBP1L, CRIPT, VTI1A, GRIN2A, RIPK2, MSN, RFWD3, CUL3, RUFY4, TRAF3, SCCPDH,
AGXT2, GZMA, ERC2, ARMCX4, MMP27, FBRS, TNN, CHORDC1, SIPA1L1, KCNK3, ALOX12B, IL17RA, GCGR, HOXB2, NABP2, CRIM1, USP27X, TRPC5, MTPN, SETD1B, LHX9, CARMIL1, TRIM26, EOLA2, GSTA3,
CTNNBIP1, PRRG3, TUBB3, NUPR1, APOL1, AIF1, SLC39A5, ZDHHC14, DOCK11, SEMA5B, HNRNPF, TYRO3, IGFBP6, R3HDM2, CD1C, WNT9A, ZNF366, CYP2F1, BHLHA15, SMG7, TUBG1, DVL1, ZP4, SH3D19, LGALS7B,
WNK3, NCOA4, TNNI3, XPO1, GNAI2, RBFOX2, SLC28A1, AFMID, SLC16A2, PTPN12, UNC80, ALPP, PTPRF, FAM236A, SLC12A7, MSRB3, FOLR2, SERPINE1, SH3TC2, SPATA6, SKIL, IGF2BP3, DNAJB5, TNFRSF13C, GJE1,
CTSW, GUCY2F, UNC13D, PRRT1, ZNF296, OTUD7B, PLEKHM1, RNASE7, GAB4, PRR30, MLLT1, INPP5F, XYLT1, ACSS2, SLC51A, RGS7, GHSR, HERC2, S100A13, RNASE13, CLNS1A, PIP4K2B, MSX1, PAM16, S100A4,
S100A3, GPR26, SENP7, FAM110A, TIAL1, GNA13, DCUN1D3, ERI2, KCNH7, DNMT3L, UST, SPEG, PCDH15, ZNF384, MAGI1, DPF1, FIGN, ADAMTS7, NPAS2, RFX4, ARRDC1, KCNT2, CLTRN, EFHD1, CLK3,
HOMER2, TMEM163, SERPINH1, MARK1, GPR42, LY75-CD302, REXO2, SBNO2, RGS10, GOLPH3L, SHROOM4, SPAG7, HOMEZ, POU6F1, NCAPG, RNF111, MRPL13, GOSR1, MEST, GLG1, USF3, SPACA5B, SQSTM1, FOXA2, COL13A1,
ELOVL1, TRABD2B, CNIH3, PDLIM7, ABCC12, XRCC1, ST14, ITM2C, GOLT1A, GP1BA, GTF2H2C, TMEM245, ARFGEF1, NBPF12, STK38, MAP3K15, POU4F1, HNRNPA0, GRSF1, MRPS18A, OAZ2, MEDAG, STX7, PRSS16, HPSE,
PIK3IP1, PABPC1, PI16, NPNT, TMEM35A, SUMO2, GRIP2, SSH2, HEXIM1, LACTB, BRIP1, ERP44, ZNF654, SMG9, ARL17B, PIGU, SLC5A9, LRRK2, SMIM35, BHLHE40, TMEM91, ING3, KDM2A, ST8SIA2, KCNB2,
HIBADH, GSKIP, CD40, CHAF1A, JAG1, LRATD2, TIRAP, AASS, CACNA2D4, EPX, STRN, RHOXF2, LRRC53, ZSWIM4, MTOR, INVS, ACOXL, HLA-G, DCBLD2, GJB4, SAGE1, HS3ST4, CARD14, POM121L12, BTG1,
PRR35, POU4F2, ADGRE1, USP32, APOC1, CYP26B1, BCL3, RBP5, CNRIP1, NANOS3, TMEM94, LGALS9C, MARVELD1, SIRT7, SYT10, OSER1, LCNL1, PIP4P2, SUCLG1, CMTR2, PILRA, ZSCAN18, PTPRD, PTGR1, KCTD15,
TPGS1, MBD6, MINDY4, POLR1D, ARHGAP35, DYNLL1, DIRAS1, EMX2, PURG, WRN, BCL11B, ANTXR1, CIZ1, SIRT1, NAV1, DLG5, IRS4, CSAD, DUSP2, LRTM2, LALBA, ZSWIM9, GBGT1, B3GNT8, SFTPA2,
GALP, PRRX2, ERBB3, ADAM19, TRIM9, PARVA, OR52L1, TRARG1, UCN2, IL27, SPINK2, SRRM4, MPO, DCDC2, FXYD7, LILRB4, HID1, AADACL3, TBC1D8B, DACH1, G6PC3, RETNLB, EEF1A2, ANO10, TYROBP,
CLN3, PMF1-BGLAP, GUCA1B, PLAAT2, OGA, CACNA1A, PHLDA3, GPR176, ZIC4, MTMR9, POLR2J3, VCAN, AP1G1, AGO4, MKRN3, RNF112, BARX1, PPIL1, P4HA1, DGKA, UBXN7, NPY, TRPV5, ZNF703, FXYD6-FXYD2,
OTUD1, CHTOP, TXN2, SORCS2, BCL9, LEFTY2, PRNP, PCSK5, TTLL9, DUSP15, CCDC163, NXPH4, ZC3H12C, CLEC11A, ARID3C, TFRC, TMEM200B, ROBO3, ENTHD1, CYSLTR2, METAP1, ANKRD23, TMEM214, TAFA3, HLA-DOA,
SGPP2, RETREG2, ZNF761, OMP, SPINK13, SLC35G6, VENTX, WDFY2, COL5A1, ZFTA, PLA2G4E, EIF1AX, OGFOD1, KMT2D, CIMIP2B, SH3PXD2A, KLK10, CAPN13, GLTP, AHCYL2, CPSF4L, ARPC4-TTLL3, ILK, SFXN5, C2CD2L,
FAM167A, RASAL2, SLC35G4, GCNT1, ITGA9, KCNJ3, UCP3, ALCAM, ZNF579, ATXN1, CDH15, DDIT3, HPCAL4, MTRF1, C1QTNF5, FBXO39, CPNE5, RSPH1, SCGB2A2, PTPRA, DLX1, FGF3, COG2, NAALADL1, SLC25A15,
AVL9, PKIA, CAPZB, MAGEA11, TENM3, ABCB9, CYP2A6, NBEA, CACNG4, LMTK1, CCDC83, GMCL1, NAT8, TMEM47, PSENEN, MLST8, BCL2, ST3GAL1, NUP160, PPP3CA, ZNF185, PRAC1, XKR5, NUBP2, TMIGD2,
NDUFB8, POF1B, CCND2, MMP19, CALCOCO1, NGFR, IFNL3, RBL1, HMG20A, CHEK2, NR1H2, OBI1, SHISA8, EGR3, UNC13B, WWC3, ABHD14A-ACY1, GDNF, CLEC4A, WBP11, SLC39A7, DHX34, TMEM185A, CALCR, STAT5A,
TPBGL, ARHGEF6, LTF, LHX4, GHDC, SLC25A19, SLPI, SNTG2, MSANTD3, HS3ST5, HDAC5, TEX13C, CNTNAP2, AMIGO2, GALNTL6, ATP8B2, GPR65, STK24, MRPL44, GTF2B, LY6G5C, TOB1, ENO3, RUMY4, FAM234B,
PRDM14, DNMT3B, LGALS12, TRPC3, RXFP3, ASIC1, PPP1R14D, MLNR, SPRR1A, HECTD4, MAPKAP1, MMAB, SESTD1, NRP1, PRICKLE1, ADPRS, EFNA5, PLA2G10, NDUFC1, MYH6, TBC1D5, ZNF747, TMED8, DNASE1L3, CSPG4,
ANKRD39, VPS35, ORC6, GIGYF2, STAT5B, GBA3, TEX12, CSRNP2, SAA2, KCNIP1, SLC4A8, TIMP2, FGF14, TMEM9, TIMM8A, RALB, POU4F3, AAMDC, ESYT3, PLSCR4, SPACDR, ZBED5, COPS3, ZBTB12, GDF15,
PSIP1, HOXB8, NTRK1, SHBG, BCAM, SOS1, MICU1, MPP3, CFAP157, PRSS58, ZNF415, CMTM4, IRF5, TESK1, CT45A10, SOWAHC, SEPTIN10, EFS, C1GALT1C1, HES7, MTCL3, SATB1, ZNF541, VSIG10L, GOLIM4,
NUDT21, PTCHD1, SOWAHD, DPP8, MAMSTR, OR51S1, CNTRL, ZNF497, CRABP2, TBC1D2B, SH2D7, DBNDD2, CRH, TMEM253, GAL3ST4, ZNF860, SLC6A17, CT45A7, NTNG2, PDE4DIP, HPS5, SLC4A7, SMARCD3, N4BP1, DPH6,
RNF169, MKRN2, JADE3, FUNDC1, COL12A1, IRX2, DTX2, CS, FRMD4B, CCNE1, IL1B, KCNJ10, SUSD3, STON1-GTF2A1L, ACTL6B, PPP3CC, ARHGEF17, FGF18, GOLGA6L10, OTP, RPS6KA3, RFX3, CT83, FAM90A16, FAM90A9,
FAM90A8, FAM90A18, PCMTD2, SMG1, TBX19, NUP54, RAB10, RCL1, AMPD3, SCNN1A, LRFN4, SLC36A3, SPATA1, NECAP2, EVA1B, NUTM2E, RPL38, DCTN5, VSTM2B, NKX1-1, GLP1R, PARP10, ZNF236, ERAP2, CIBAR1,
FOSL1, TBX1, CCL17, MLF2, SYCE2, PHACTR1, CCN2, SPMIP5, U2AF1L4, PRKAG3, TNFRSF1A, MESP2, KANSL3, FER1L5, MAMLD1, A1BG, ABHD16A, MYF5, MAX, RCAN3, KRTAP4-3, NOD2, CEBPZOS, NPC1L1, CXXC4,
CDK16, INSYN1, TEKTL1, BACE2, ZNF525, RXRB, GATAD2B, CHD3, LCE2D, INTS4, TPM1, COL4A5, KLF4, PDGFRL, MTX1, PLA2G7, SIK2, CCDC86, EPHA1, DDX59, AKNA, RUNX1, TEAD3, ADAT2, PEX3,
VWA1, SLC25A17, MUCL3, CD22, FBLN2, MACF1, LIN28A, POU2F3, PYGO2, YIPF6, SEC14L3, RASSF9, SLCO5A1, LIMA1, C1QBP, GPA33, SCNN1B, BOLA3, IL12B, ARHGAP10, HOOK1, DBX2, SLC35F5, ERICH3, MYNN,
SLC5A5, ZNF521, ADAMTS5, DMRTC1B, AKT3, CRHR2, MPIG6B, SAMD15, SFRP5, VILL, SCARB2, P2RX2, ZNF28, GRK3, SLAIN2, SCPEP1, TNFRSF9, ARNT2, DPY19L3, NCKAP5L, FXYD2, AHCTF1, FGD1, PTPRJ, GSDME,
CCDC182, CCDC186, LY6G6F, FAM90A14, GOLGA6A, IGSF22, SESN2, RNF135, ARL15, PRLHR, CLCF1, CACNA1C, SYCP2, FAM217B, MSTO1, TTI2, HOXA3, S100A10, DTD1, MTMR4, RIPOR2, SIGLEC1, TPH1, VAT1L, GLUL,
TXLNB, TMEM107, GPC2, EXOC1L, PARPBP, NUP37, KRT40, CALN1, PKNOX2, STAC2, PRTFDC1, ISL1, TENT5B, ARPIN-AP3S2, GPR20, SLAMF8, ITM2B, HSDL1, DNAAF1, DHRS4L2, MATN4, DENND10, STARD6, FEZF2, CPEB4,
PCDH20, RRP8, S100A14, EHBP1, RPS6KC1, PALM, NR4A2, OR1N2, NABP1, YWHAZ, DGKI, MIDEAS, RBPMS2, FAM110D, GRK5, FST, LPCAT3, PHKB, CACNG8, SECISBP2L, EN1, SAMD5, APOC2, DEFB119, CARMIL3,
KLHL17, STT3B, NOC2L, NAA11, EIF4G2, ZC2HC1A, OR5B21, EFEMP1, GPNMB, KNTC1, PIGW, OLFML2B, GHRL, FCGBP, GRAMD1B, PNPLA6, NPRL3, ACKR5, YJU2, TCEAL2, FAAP20, GJA4, MAMDC2, CRTAC1, CDC42BPB,
NLRP4, FABP6, TRIM17, HSD11B2, SYT2, SLC25A38, SAMD14, ODAD2, KLK14, GSTA4, KLK8, ZNF837, RPS5, DPYSL3, GAREM2, AQP12A, DMRT3, RAB5A, PGM2L1, RGS17, SDC2, COLEC11, CMC4, ACTC1, TRIM15,
SPNS1, STX16, ATP2A1, AMPH, DNAJC5G, TSC22D1, CCN6, POC1B-GALNT4, ZCCHC10, BSND, ATXN3, ATP6V1B1, ACTG2, CKMT1A, CKMT1B, RNASEH2A, SLC25A43, PEAK1, UBC, SCUBE2, KCNJ8, PKDCC, KIAA2013, OR51M1, PLAGL2,
FAM151A, DSEL, DBF4B, SMTNL1, MTMR12, AMBRA1, NCCRP1, RNF115, CYP4F11, TK1, PHYHIP, GALR1, KCNA5, PLCD3, SERPINB12, ASB10, SLAMF1, CAPNS2, SYT6, NR1H4, TNS2, NDUFAF6, OPA3, MYO7A, MED14,
CASK, SEMA6D, TMEM151B, PHLDB3, PTPRU, PDE8A, AMT, VIPAS39, LRP5, TAF2, MEIS1, XKR4, SPANXA2, SIRAL2, PSCA, LCE2C, CACNB3, PODNL1, MOCS1, CALR3, ARHGEF39, HOXB3, HOXB6, PSME4, ACYP2,
RGPD6, LRRTM1, ZKSCAN2, ESPL1, WDR45B, RPS27A, GEMIN4, MT1F, MUC7, PPHLN1, YAF2, PRAM1, ZNF836, RCBTB1, CCNB3, TNFRSF10D, KMO, SRD5A2, RORC, CAMK2B, CTTNBP2NL, KCNK1, CRYBA4, BRD9, SLC24A3,
TRIP13, EGR1, NYX, SLC6A9, PTPRCAP, ITGB1BP2, TRIM29, STX1B, GNLY, ABCA7, DNAJA2, ALG6, GOLGA8R, GOLGA8O, RAB13, SLITRK2, ELANE, ACOT8, ZSWIM3, L1TD1, H2BC5, S100A5, NFS1, SEC61A2, CALML5,
KANK1, RNF223, ZDHHC7, ZDHHC12, SMC6, MYO1D, ASH1L, USP15, ENTPD7, FCGR2C, HMGCS1, ZAP70, RNF150, GPR31, CERT1, HRURF, WT1, AKAIN1, CAMK1, PNLIPRP1, EIF4ENIF1, CLEC1B, GRM4, FPGS, GRAMD4,
DOK5, NRK, MCM6, APMAP, UXT, PPCDC, SERPINB1, PSMD1, PLPPR3, CSMD1, GGT5, ZNF45, KCNG1, SLC35G3, BROX, POLD1, CNTN3, HDHD5, TAOK1, SIRPG, HPN, TMEFF2, DNPEP, KRTCAP2, SENP8,
MUTYH, DDO, C1QTNF9B, TREM2, GOLGA8K, EPHA5, PABPC1L2A, GXYLT1, EGR2, TEKT2, SYTL2, RSPO2, OR10Q1, FAM90A15, FAM90A20, FAM90A5, FAM90A13, NECTIN3, UBLCP1, ALOX5, MGAT4D, S100A8, FLVCR2, GPATCH8, TTC36,
TADA3, KRT77, ZC3H14, ZNF593, ATG2B, B3GAT2, EIF3A, TOMM34, ZBTB44, GCLM, SEMA3D, KRTAP29-1, HECW2, MSS51, ZFYVE27, TRIM67, CAMSAP2, ZNRF3, FAM90A3, PPP1R12C, GOLM1, RCOR2, ZBTB18, KCNQ5, DDRGK1,
RARG, CCDC148, PKP4, CD27, SLC6A20, LY6G5B, SPARC, ZFPM1, EIF3C, SNX6, HAS2, ZNF512, FAM177B, ZNF197, THEM6, THRA, DOK7, PSG6, RIMS4, CCDC92B, KCTD8, PKMYT1, NTS, ENPP5, THG1L,
DCDC1, DAGLA, KCNN3, FURIN, C5, FGF1, NUTF2, RSRC2, MKS1, RAB12, PRMT6, THUMPD2, C1R, BRD1, KDELR1, SHKBP1, NEDD9, SLC23A3, COLEC12, RYBP, USP46, CCN4, TRAPPC12, ARHGAP6, TTF2,
PFKM, NFILZ, H2AZ1, FBLIM1, CSRNP1, CYSLTR1, AGO1, UPF2, SLC7A5, IPO4, AMACR, ENOSF1, ARHGEF26, CDX4, SLC25A53, FAM24B, SCN4A, PRPF40A, HTR1B, SOX11, ACTR6, WASHC5, RELL1, P3H4, TGOLN2,
LSMEM2, TMEM109, SNRPG, HDGF, HOXD11, GPRIN1, CEP20, TGFB2, ARPC2, NEK1, KBTBD2, MCMDC2, NCF1, MYEOV, ENAH, GTF3C2, LEMD2, RPL15, EFHB, DPEP3, PLXNC1, ZNF488, HTR3A, SLC26A11, ALDOC,
TRIM49D2, FBXL17, IL22RA1, CRB2, ZNF212, PEX10, DDI2, POC1B, TP53INP1, LSM5, C3AR1, PLA2G2E, ETV7, CEP131, ACYP1, FAM90A17, PDZK1, ARHGEF19, SMIM22, SEPTIN12, LRCH2, ALOX5AP, EYA3, TBKBP1, TTLL10,
LIM2, PALB2, RNASEL, TIGD4, POFUT1, PEA15, CSNK1G1, PCF11, BRD10, RASAL3, RYK, LIN9, ADRB3, GARIN5A, NOP16, KLHL14, BCR, KLHDC4, LTB4R2, CNTN2, CD36, PRR3, TREML2, ADH6, SRI,
HSD11B1, NANOS1, ZNF865, AWAT1, CADM3, SBSN, STARD8, LARGE1, NAAA, LTK, CENPE, DOCK3, LARP1, ANAPC2, CPNE1, PRR33, LPL, IWS1, PAX4, SDCBP2, RCHY1, FOXC1, MBOAT1, SNRPB2, TTL,
MICALL1, DDTL, UTF1, LGR6, SULT2B1, LHFPL6, CADPS2, CLSTN1, AGBL2, TOP1MT, HCAR3, HCAR2, HNRNPH2, TCAF1, LCE2B, ADAMTS4, SH3BGRL, CACNG3, VDAC2, RPS6KL1, PLCB2, SF3B1, CMC1, BMPER, ATP6V1F,
FMNL1, ANLN, ABCB1, MATCAP2, CDIPT, CLDN15, RND1, ZNF841, COL2A1, TMEM240, ZNF432, PYROXD2, SPEM3, TAL1, LNP1, OR56A4, AP3B2, TRA2A, DEFB124, NCOA6, CERS4, KLHDC7A, SACK1A, PRKCSH, PROCR,
GXYLT2, NR1D1, AFF3, SVOPL, PRDM8, GNL3L, CD300A, MVD, HLA-DPA1, MAPKAPK5, INHBB, TBC1D1, ANGPTL6, ACTR1A, ANKH, PTH2R, PDZD8, ZNF561, SPAAR, EBAG9, SYT1, MYB, AP2A1, DDX39B, CABP4,
DCAKD, GPR75-ASB3, SULT1E1, PLCXD2, OLA1, ROMO1, SCGB2A1, CHAMP1, IRAK1, LFNG, NLRP13, RASA3, GNA12, ITSN2, SRSF5, TREML4, CTSG, PLD5, LCK, GSG1, YTHDC2, RAET1E, TAS1R2, CREB3L2, STAB2,
SACK1E, NAXE, PDZD2, KLHDC8A, PRR23E, DAO, SIX6, TUBA8, LMNB2, ZBTB32, DIPK2B, OR2T34, SRMS, LMAN1L, F2R, TRIM46, HECTD2, COMMD3-BMI1, WDR24, TNFRSF10A, FGF20, ZNF318, KAT8, SNRPA, MYH14,
NBPF20, PHC1, MINK1, GSPT1, DDB2, MRPS9, MAPKAPK2, VWA7, NYNRIN, SEMA4B, EPN3, FKBP1A, KPLCE, IFNL2, ACP4, CHRM3, KCNIP4, TIMD4, AGXT, DOCK2, SIGLEC7, PDCD1LG2, KRT31, PDGFC, EMD,
CDH23, TRIM40, HR, SCYGR4, CAMKMT, PREPL, LOXL3, COLQ, CD63, APOBEC3D, ACTR2, MUC3B, MRPL20, TMEM259, VCX2, VCX3A, GRAMD2B, HECW1, REPS2, RPS21-DT, PTP4A2, TCEAL9, ARID2, TTBK1, STAG3,
SOAT2, GFY, KRT38, BPIFB1, OR52B2, MTMR11, PAXX, CYRIA, PDGFB, LGI1, TXNDC16, SUMO1, LDLR, FUT3, TTC4, FAM47E-STBD1, GDPD4, ZC3H18, ADCY2, ANKK1, UNC119, RPL35A, CATSPER2, METTL25B, SYNJ2,
KRTAP19-7, RUNX3, TEX13A, DRC10, ADAMTSL3, SRPK1, WDFY1, CROCC, HMGN2, FBXL4, ZNF606-AS1, CXCR4, DNAJC24, HIPK3, ASNS, PPIL2, TSEN54, PCDHA6, TRIM58, KLK2, XPO7, MGAT5B, HHATL, KRTAP12-4, SUPT16H,
TMEM121B, ACP7, TNFRSF4, CHL1, RORA, SLC41A3, IL6ST-DT, CCNY, ZFYVE9, CDCP2, GRM6, CD160, DOC2B, LIPM, RASGRP4, MINAR1, SCYGR6, FMN1, NDNF, CIRBP, CSNK2A2, SCYL2, MPZ, SEC63, DIP2A,
GSE1, RCC1L, DYNLT3, DENND6A, GPR137B, DEPDC4, KIFC2, BARHL2, ARMCX5-GPRASP2, TRPM3, ZFYVE28, PGAP6, TMEM255B, MKLN1, DRC11, KIAA1549, TLR4, TAS2R42, OPN1MW3, ALG1L2, PIGZ, KRTAP10-5, CRNKL1, PSG4, RABAC1,
KREMEN2, SYCE3, NOPCHAP1, ARAP3, NT5C1A, PLAU, DHRS3, DUSP22, ABHD17C, BIN3, RPE, COX8C, TGM5, ZNHIT1, GUCA1ANB-GUCA1A, TBC1D10A, SIRPB2, HTR5A, POU3F2, COQ10A, DNM3, NPAS3, BRWD3, USP6, VMA22,
CIMIP4, ZNF502, TTC7B, OR9Q2, NME7, BLZF1, TSPY2, TCEANC2, FLAD1, SYPL1, GIT2, BFSP2, SNRPF, SIGLEC9, ZNF652, IL23A, ICA1, PLEKHA2, SLC49A3, SLCO1B1, DCD, RTN4RL2, PRSS8, PGLYRP4, ADCY8,
TWSG1, HACD4, ATP6V1H, SLC30A3, HSD11B1L, PARD3, TSPAN1, PROC, ADAM21, NUDCD1, SYNJ2BP, PZP, SYNJ2BP-COX16, ENY2, CD8A, PACC1, LAMA5, DNAJC2, MTSS2, FASN, APOM, BAG6, ANKRD65, RFTN2, CDK5,
GDPD3, BFSP1, DSTN, CENPQ, MMUT, OR6K2, FCAMR, GATB, CNTNAP5, SHANK1, PCBP4, SALL3, STAC, MMP24OS, ADAMTSL2, HRK, PDCD2, TMPRSS5, GPR119, RNF208, TBCCD1, TBC1D9, PCDH18, C2CD4C, OR2L3,
SYNPO2, CD33, PYM1, MAP4, SEZ6L2, METAP2, STC1, CIBAR2, MPST, HSPB8, NOTCH4, PXDNL, OR9A2, XPC, PAX3, FGFR4, EEF1AKMT3, ZEB2, HMCN1, ADCY10, RHBDL2, DAAM1, RCN3, TCP1, TP53TG5,
LRRC10B, SBNO1, CRY1, GRTP1, COX20, LNX2, PRCD, TBC1D3G, SSNA1, CILP, METTL1, PLCXD1, FSIP2, TTC29, RPL32, RPL30, INSYN2A, GPSM2, BLNK, HNRNPC, SIX3, SLC37A2, CD2BP2, ORC4, GPN3,
RPS10, SLC50A1, SMURF1, CALB2, KIF20B, FOXD4L4, NCOA3, ICAM3, ZNF618, NLRP3, TTR, SEMA4G, RBMS1, MED6, SPEGNB, TSPAN10, NLK, LIAT1, SMIM38, PBK, CLEC5A, E2F6, PIP4K2A, CPA6, PDE1B,
ZNFX1, DNAJC1, H2BC12, SYNPR, RCE1, NUP133, ADCYAP1R1, RPL10A, NOG, VAMP7, SENP5, ZMYM4, SDHA, CCDC127, EGFL7, INIP, REM1, CENPT, FAM25G, BCL6B, STAB1, TGFBI, ETFB, SLC68A1, UBE2L6,
TMEM116, WNT8A, RRBP1, SYT13, SCRT2, OTOG, SF3B4, CFLAR, ODF2L, GUCY2D, TMSB15C, COL20A1, ARMC3, KRTAP3-1, HSPA1B, NAA38, MATCAP1, HOXD10, SOX2, PRRT2, KBTBD3, THOP1, TRIM37, ADGRA2, ZNF616,
EIF2B3, AGK, HAMP, MRPS34, ADD2, ROBO4, IFITM1, SLC7A10, TIMELESS, KRT19, CFAP251, TWIST1, EMC7, CEACAM21, SYNJ1, DCAF8L2, SCARF1, ICAM2, SFRP2, PPBP, CLDND1, MAGEB5, DOHH, KLHL40, CPXM2,
XAGE5, ORC3, UGT8, ZNF282, STING1, SNX22, PDZRN3, RPL6, CELSR2, VSTM2A, RYR3, EVPL, SEBOX, GGTLC2, ETHE1, AXL, LOX, ASB7, WHR1, NME1-NME2, CYP26C1, CLEC19A, MAP7D1, LRRC25, USP48,
AGER, UBE2W, BBS12, NAA60, NPHS1, PTGR3, HEATR6, NKAPL, LYL1, SEMA6A, KLHL38, GPR152, HOXD13, FAM193B, FAM236B, JUP, TET2, PROM2, SEMA4A, SNAPC5, GPR25, IRX1, IL1RAP, MAP1LC3B2, IL10RA,
LPIN3, CFAP97, FAM20B, DNAI3, KRT8, NUDT17, TARBP2, XCL1, CFAP276, SYT4, COL8A2, ALDH6A1, HAUS5, ZNF358, CERS1, BLOC1S4, TOR1AIP2, MYH7B, EPHB4, ANGPTL4, PRB2, SELENOM, DBT, SP3, PLPPR1,
GATD3, EFNB3, FEZ2, HP1BP3, S100A6, KIF13B, TSPAN32, DZIP1L, SKIDA1, NUDT18, GDAP1L1, ADAMTS18, MKRN1, PTPRZ1, PEX12, SPATA31G1, TP53BP1, NUFIP1, GPALPP1, HES3, DYRK2, CPE, PLAA, GNG5, ABCG5,
IFT74, CCNG2, MIB2, PSMB8, EPB41L2, SCGB1D1, WDR35, SCN1B, PLK3, HYKK, LSM2, MLANA, MYT1, EGLN1, LTB4R, PAGR1, RTEL1, BACH2, TMEM98, KLHL29, RABEPK, BNIP1, PGPEP1, HSD3B7, GSTM3,
CLEC4F, FOXB2, ADCY5, CASKIN2, USP9X, KDM1A, QSOX2, TEX46, NKAP, GRINA, FOLR3, ARL6IP4, NADK2, CD109, CNTN5, CDH13, GTF2H1, ZEB1, RPS21, LTB, NOSIP, ADM, LYN, FOXD4L5, GAPDH,
TRANK1, SDC1, CCIN, TMEM150A, SEC24C, LCE1B, SEPTIN8, ALDH3A1, KIR3DL2, MMACHC, CLYBL, ENTPD5, CTNNB1, CD19, BBOF1, TLE4, RAET1L, SLC22A25, RAI2, LRRC1, PARL, RASSF2, GLDC, R3HCC1L, NLGN1,
RHOG, GSX2, CLBA1, DBNDD1, PI15, DIAPH2, OR9Q1, OSR2, XYLB, CLPP, CREBRF, CHCT1, HOOK2, H2AC11, DHDH, LGR5, SKP1, NXN, DENND4C, ARMC8, ACVR1B, MARK2, CHMP2A, OR2M4, B4GALNT3

Link: https://jaspar.elixir.no/matrix/MA0149.1
